# oral mucosa leukoplakia

Organism: Homo sapiens
Source: Rat Genome Database disease ontology annotations
Evidence codes: EXP inferred from experiment; IAGP association of genotype and phenotype; IEP expression pattern; ISO sequence orthology

A mouth disease that is characterized by a white patch or plaque that develops in the oral cavity and is strongly associated with smoking.

Genes annotated directly (18):
- GSTT1 (glutathione S-transferase theta 1): IAGP PMID:18507060
- ZCCHC8 (zinc finger CCHC-type containing 8): IAGP from ClinVar PMID:25741868
- TINF2 (TERF1 interacting nuclear factor 2): IAGP from ClinVar PMID:18252230
- H2AX (H2A.X variant histone): disease progression, IEP PMID:29928356
- SDHA (succinate dehydrogenase complex flavoprotein subunit A): IAGP from ClinVar PMID:20484225
- PTGS2 (prostaglandin-endoperoxide synthase 2): EXP from CTD PMID:18202791
- GSTM1 (glutathione S-transferase mu 1): IAGP PMID:18507060
- CDKN1A (cyclin dependent kinase inhibitor 1A): IEP PMID:10873097 | susceptibility, IAGP PMID:10873097
- AXIN2 (axin 2): disease progression, IEP PMID:28939076
- ATM (ATM serine/threonine kinase): IEP PMID:18288488 | severity, IEP PMID:29928356
- ERCC2 (ERCC excision repair 2, TFIIH core complex helicase subunit): susceptibility, IAGP PMID:17290401
- TP53 (tumor protein p53): IEP PMID:23776093; ISO PMID:12167434
- DKC1 (dyskerin pseudouridine synthase 1): IAGP from ClinVar
- BCL2 (BCL2 apoptosis regulator): ISO PMID:12167434
- NAT2 (N-acetyltransferase 2): susceptibility, IAGP PMID:17290401
- POT1 (protection of telomeres 1): IAGP from ClinVar PMID:25741868
- XRCC1 (X-ray repair cross complementing 1): susceptibility, IAGP PMID:17290401
- SNAI1 (snail family transcriptional repressor 1): disease progression, IEP PMID:28939076

Identifier: DOID:9655
Synonyms: Keratosis, Oral; mouth mucous membrane leukoplakia; Oral Leukokeratoses; Oral Leukokeratosis; Oral Leukoplakia; Oral Leukoplakias
Parent terms: is a mouth disease; is a Leukoplakia; is a Mouth Neoplasms
